Organism: Homo sapiens
Source: miEAA, NPInter mature

microRNAs (3):
- hsa-miR-3064-3p
- hsa-miR-493-5p
- hsa-miR-6504-3p

microRNA set: CTD-2026K11.2
